Organism: Bos taurus
Source: Gene Ontology annotations
Aspect: biological process
Evidence codes: IEA electronic annotation; ISS sequence or structural similarity

Genes annotated directly (5):
- ACVRL1 (activin A receptor like type 1): involved in, IEA
- BSG (basigin): involved in, ISS
- CSNK2B (casein kinase 2 beta): involved in, IEA
- CTNNB1 (catenin beta 1): involved in, ISS
- RHOB (ras homolog family member B): involved in, IEA

GO term: endothelial tube morphogenesis
The process in which the anatomical structures of a tube are generated and organized from an endothelium. Endothelium refers to the layer of cells lining blood vessels, lymphatics, the heart, and serous cavities, and is derived from bone marrow or mesoderm. Corneal endothelium is a special case, derived from neural crest cells.
Identifier: GO:0061154
Parent terms: is a morphogenesis of an endothelium; is a epithelial tube morphogenesis
